Disease: Gaucher's disease
Species: Danio rerio
Database: Alliance of Genome Resources disease annotations
Description: A sphingolipidosis characterized by deficiency of the enzyme glucocerebrosidase which results in the accumulation of harmful quantities of the glycolipid glucocerebroside throughout the body, especially within the bone marrow, spleen and liver.
Identifier: DOID:1926
Synonyms: acid beta-glucosidase deficiency; acid beta-glucosidase deficiency disease; cerebroside lipidosis syndrome; chronic Gaucher disease; Gaucher disease; Gauchers Disease
Parent terms: is a sphingolipidosis
Child terms with annotated genes: Gaucher's disease type I (1); Gaucher's disease type II (1); Gaucher's disease type III (1); Gaucher's disease perinatal lethal (1); atypical Gaucher's disease due to saposin C deficiency (1)
Evidence codes: IEA electronic annotation; TAS traceable author statement

Associated genes (10):
- chia.1 (chitinase, acidic.1): implicated via orthology, IEA based on CHIT1 (Hsa)
- chia.2 (chitinase, acidic.2): implicated via orthology, IEA based on CHIT1 (Hsa)
- pklr (pyruvate kinase L/R): implicated via orthology, IEA based on PKLR (Hsa)
- gba1 (glucosylceramidase beta 1): implicated, TAS (sh391) PMID:26376862; TAS (sh391) PMID:30981829; TAS (sa1621) PMID:31816052 | implicated via orthology, IEA based on GBA1 (Hsa), Gba1 (Mmu)
- tnfb (tumor necrosis factor b (TNF superfamily, member 2)): implicated via orthology, IEA based on TNF (Hsa)
- chia.5 (chitinase, acidic.5): implicated via orthology, IEA based on CHIT1 (Hsa)
- chia.4 (chitinase, acidic.4): implicated via orthology, IEA based on CHIT1 (Hsa)
- chia.3 (chitinase, acidic.3): implicated via orthology, IEA based on CHIT1 (Hsa)
- psap (prosaposin): implicated via orthology, IEA based on Psap (Mmu)
- tnfa (tumor necrosis factor a (TNF superfamily, member 2)): implicated via orthology, IEA based on TNF (Hsa)
